autosomal dominant intellectual developmental disorder 70
Mus musculus, Alliance of Genome Resources disease annotations

An autosomal dominant intellectual developmental disorder characterized by mild global developmental delay, moderately impaired intellectual disability with speech difficulties, and behavioral abnormalities that has material basis in a specific heterozygous missense mutation (R1740Q) in the SETD2 gene on chromosome 3p21.

Identifier: DOID:0061043
Synonyms: MRD70
Parent terms: is a autosomal dominant intellectual developmental disorder
Evidence codes: IEA electronic annotation

Associated genes (1):
- Setd2 (SET domain containing 2): implicated via orthology, IEA based on SETD2 (Hsa)
